GO term: ribosylpyrimidine nucleosidase activity
Species: Caenorhabditis elegans
Database: Gene Ontology annotations
Description: Catalysis of the reaction: an N-D-ribosylpyrimidine + H2O = D-ribose + a pyrimidine.
Identifier: GO:0050263
Parent terms: is a hydrolase activity, hydrolyzing N-glycosyl compounds
Child terms with annotated genes: uridine nucleosidase activity (1)
Aspect: molecular function
Evidence codes: EXP inferred from experiment; IEA electronic annotation

Genes annotated directly (1):
- Y43F8C.13 (Nucleoside hydrolase): enables, EXP PMID:12777783; IEA
